transport along microtubule
Homo sapiens, miEAA, miRPathDB GO Biological process mature

microRNAs (7):
hsa-miR-15a-5p, hsa-miR-15b-5p, hsa-miR-16-5p, hsa-miR-195-5p, hsa-miR-19b-3p, hsa-miR-27a-3p, hsa-miR-9-5p
